# neurotransmitter transport (GO:0006836)

Organism: Drosophila melanogaster
Source: FlyEnrichr library GO Biological Process GeneRIF Predicted zscore
Set type: genes predicted for the term from their co-expression with genes already linked to it

Genes (128):
- 2mit (2mit)
- 5-HT1A (5-hydroxytryptamine (serotonin) receptor 1A)
- 5-HT2B (5-hydroxytryptamine (serotonin) receptor 2B)
- Ace (Acetylcholine esterase)
- Actbeta (Activin-beta)
- Ae2 (Anion exchanger 2)
- Alk (Anaplastic lymphoma kinase)
- alphaSnap (alpha Soluble NSF attachment protein)
- Aplip1 (APPL-interacting protein 1)
- Appl (beta amyloid protein precursor-like)
- AstC-R1 (Allatostatin C receptor 1)
- Atpalpha (Na pump alpha subunit)
- bchs (blue cheese)
- beat-Ia (beaten path Ia)
- brp (bruchpilot)
- Ca-alpha1D (Ca[2+]-channel protein alpha[[1]] subunit D)
- Cadps (Calcium-dependent secretion activator)
- Calx (Na/Ca-exchange protein)
- CaMKII (Calcium/calmodulin-dependent protein kinase II)
- CASK (CASK)
- Cds (CDP-diacylglycerol synthase)
- cmpy (crimpy)
- comt (comatose)
- Cow (Carrier of Wingless)
- cpo (couch potato)
- csw (corkscrew)
- Dab (Disabled)
- Dap160 (Dynamin associated protein 160)
- Ddc (Dopa decarboxylase)
- Dh44-R1 (Diuretic hormone 44 receptor 1)
- Dop1R1 (Dopamine 1-like receptor 1)
- Dop1R2 (Dopamine 1-like receptor 2)
- DopEcR (Dopamine/Ecdysteroid receptor)
- Dscam2 (Down syndrome cell adhesion molecule 2)
- eIF4EHP (eukaryotic translation initiation factor 4E homologous protein)
- EndoA (Endophilin A)
- EndoB (Endophilin B)
- eys (eyes shut)
- FMRFaR (FMRFamide Receptor)
- fred (friend of echinoid)
- futsch (futsch)
- fwe (flower)
- Galphao (G protein alpha subunit o)
- Gfrl (Glial cell line-derived neurotrophic family receptor-like)
- Ggamma1 (G protein gamma subunit 1)
- GluClalpha (Glutamate-gated chloride channel subunit alpha)
- hppy (happyhour)
- Hs3st-A (Heparan sulfate 3-O sulfotransferase-A)
- Hs3st-B (Heparan sulfate 3-O sulfotransferase-B)
- inaE (inactivation no afterpotential E)
- jeb (jelly belly)
- Khc-73 (Kinesin heavy chain 73)
- Klp68D (Kinesin-like protein at 68D)
- lap (like-AP180)
- Lar (Leukocyte-antigen-related-like)
- Lis-1 (Lissencephaly-1)
- List (Lithium-inducible SLC6 transporter)
- Lrp4 (LDL receptor related protein 4)
- Mctp (Multiple C2 domain and transmembrane region protein)
- mei-P26 (meiotic P26)
- mGluR (metabotropic Glutamate Receptor)
- miple1 (midkine and pleiotrophin 1)
- Mob2 (Mob2)
- na (narrow abdomen)
- NaCP60E (Na channel protein 60E)
- Nep3 (Neprilysin 3)
- Nf1 (Neurofibromin 1)
- Nlg2 (Neuroligin 2)
- Nlg3 (Neuroligin 3)
- Nmdar1 (NMDA receptor 1)
- Nrx-1 (Neurexin 1)
- nSyb (neuronal Synaptobrevin)
- nwk (nervous wreck)
- Oamb (Octopamine receptor in mushroom bodies)
- Octalpha2R (alpha2-adrenergic-like octopamine receptor)
- pan (pangolin)
- Pde6 (Phosphodiesterase 6)
- Pdp1 (PAR-domain protein 1)
- pHCl-1 (pH-sensitive chloride channel 1)
- Pka-C1 (Protein kinase, cAMP-dependent, catalytic subunit 1)
- Plc21C (Phospholipase C at 21C)
- ps (pasilla)
- Pur-alpha (Purine-rich binding protein-alpha)
- Pvf3 (PDGF- and VEGF-related factor 3)
- qvr (quiver)
- Rab3 (Rab3)
- RabX4 (RabX4)
- Rbp (RIM-binding protein)
- rdgB (retinal degeneration B)
- rg (rugose)
- Rh7 (Rhodopsin 7)
- RhoGAP100F (Rho GTPase activating protein at 100F)
- rut (rutabaga)
- Schip1 (Schwannomin interacting protein 1)
- sdt (stardust)
- Sema1a (Semaphorin 1a)
- sgg (shaggy)
- Sh (Shaker)
- shakB (shaking B)
- Shal (Shaker cognate l)
- shi (shibire)
- side (sidestep)
- siz (schizo)
- sky (skywalker)
- slgA (sluggish A)
- slo (slowpoke)
- Snap25 (Synaptosomal-associated protein 25kDa)
- sNPF (short neuropeptide F precursor)
- spir (spire)
- stmA (stambha A)
- syd (sunday driver)
- Syn (Synapsin)
- Syt1 (Synaptotagmin 1)
- Syt4 (Synaptotagmin 4)
- Tace (tace)
- tau (tau)
- Ten-a (Tenascin accessory)
- ths (thisbe)
- TkR86C (Tachykinin-like receptor at 86C)
- Tob (Transducer of ERBB2)
- tow (target of wingless)
- Trhn (Tryptophan hydroxylase neuronal)
- Tusp (tusp)
- tutl (turtle)
- unc-104 (uncoordinated-104)
- unc-13 (unc-13)
- unc79 (uncoordinated 79)
- unc80 (uncoordinated 80)
